Organism: Homo sapiens
Source: Harmonizome dataset ESCAPE Omics Signatures of Genes and Proteins for Stem Cells
Set type: PubMedID
Association: gene-PubMedID associations by PubMedID of publication reporting gene signature
Measurement: association by data aggregation

Genes (1224):
ZNF385B, WWOX, RIT2, EXT1, ITPR1, TOMM6, CDC37L1, TLE4, LRFN1, KDM4C, TTF1, CBX1, SMARCAD1, TERF2IP, REEP3, RPAP1, UPP1, ARHGEF10L, GTF2A1, TLE3, SUPT6H, TRH, NFIB, RIMKLB, FASN,
BAD, MYO18A, NTMT1, IGSF3, EN1, SALL1, IQGAP1, TEAD1, SMIM12, CALY, ZBTB7A, CCDC86, IMMP2L, MAF1, DNAI1, CDH5, C9orf85, MTF2, DDIT4, RARA, KANSL1L, OOEP, ZDHHC8, SLC41A2, MRPL33,
CDK5RAP1, KIRREL3, URI1, GIMAP3P, DENND2A, TENM4, LY6G6E, TNFSF11, MPV17L, FOXH1, ARHGAP8, EHMT1, HYAL1, LMX1B, CTNNA2, DUSP28, ASCC1, PPIP5K1, MTMR9, PPP6R3, ZNF521, TOP1, CLASP1, GSR, CEP164,
GPANK1, POU6F1, GYPA, PSMD2, MFAP5, RLN1, EPHX2, SPC24, TBX3, TGIF1, PLEKHA5, PHF10, UPP2, DDAH2, PIGL, LRRC2, ABTB3, DHCR24, JAM2, PPFIBP2, TDRP, EEIG1, LIFR, STPG1, FKBP8,
MUL1, TFCP2L1, SLC2A2, GPATCH1, GOT1L1, DMC1, GNAT1, PECR, XPO7, SERBP1, FBXL17, UCK2, AKAP19, SKAP2, ITIH3, SKP1, ENO1, MYBL2, CKB, IL11RA, SRGAP2, TBX1, MIOX, SCAF11, ST6GALNAC4,
CLDN3, SUV39H2, SRRM4, RNF220, EBF1, ZC3HAV1L, MSH2, BRD2, ASS1, SESN2, SYT9, CRYBB1, CTU2, AEBP2, GAL, NELFA, FAM120B, ANAPC16, ATF4, TCF7, PRMT8, RBL1, SEMA6D, FCGR2A, LTO1,
TP53, AGER, RNF135, ACOXL, ADAP2, WFIKKN2, HOXB8, LTB, MGAT3, UQCRB, PBX3, TMEM63A, RBSN, LST1, GNAI2, ZNF106, PADI1, RAP1GAP, ERBB3, NOL4L, NHLH2, RALGPS2, PGM2, TNFRSF1B, MARK2,
IFT88, SRRT, TMEM101, ETV1, OSER1, SAT2, SLC25A37, CINP, KIF3A, GSTT2, TBL1X, MEGF11, TNFRSF19, SUMO3, CDH7, ALPI, ST3GAL1, OGDH, EYA2, FREM2, RBM4, USP7, ADIPOR2, SEPTIN11, PLSCR1,
STX11, SLC12A9, PRKN, KLF6, PADI2, DPP6, SAT1, SALL2, SSR2, GBX2, ADAM2, USP27X, MSI2, TNFSF12, MAP2K5, RAPGEF1, CLCN2, ZNF511, RDH10, PSMD12, SLIT1, TESMIN, MTRES1, RABEP2, LTA,
MAST1, TOX4, ARHGAP45, CTNNAL1, PPP2R2D, NACC1, L3MBTL3, VARS2, TUBGCP2, CTH, PLVAP, RHOT1, RICTOR, SLC35F4, TNFRSF8, REEP1, NOP14, NKX2-1, EN2, CBFA2T2, KCNH3, FGF19, TSSK4, FDXR, OSTC,
MEI4, AUTS2, TNFAIP6, PAWR, ARHGAP23, OLFM3, AKR1B10, POR, SLIT3, TRUB2, NXNL1, CDH3, PLAUR, ICOSLG, GPC1, G6PC3, BNIP2, RRAGD, TONSL, PPA1, YES1, MANBA, FAM209B, ASTN2, NSD2,
RFNG, WDR20, SHBG, TIAM1, DUSP4, TRIM24, POLR1E, SLC45A1, LIMK2, TOB1, PCDHA11, ZIC3, PRDX5, RALGAPA2, POU5F1, ECHS1, HMGA2, TBCA, GALR2, NDUFS4, DUS1L, GP1BB, CORIN, HLA-E, SPIRE1,
RELL1, TRIP6, SLC33A2, RAB19, POLR3B, DLGAP3, PCCB, HNF4G, SENP2, CCDC138, TYRO3, MAGI1, HSD17B3, TULP4, MKRN1, RYR1, ARRDC1, LOC100130301, KDM3A, ERMARD, DYDC2, GFUS, HEXB, EFNB3, LRRIQ4,
ARHGAP32, APRT, ZFHX3, SKA1, GRIK3, MBIP, ARHGEF2, SUZ12, MKNK1, TCF19, BAG6, PCDHGA7, PALM2AKAP2, NUP93, UBB, ARHGAP26, FZD5, POLD1, TJP2, ROR2, C1QL2, PLA2G2F, KXD1, TXNRD2, B3GNT7,
SLC75A1, SEMA3B, SLC10A7, VASH1, IGF2BP2, CLSTN2, IL6ST, GDPD4, LYZL1, ITFG2, TTLL6, EPS15L1, MAPKAP1, SMARCA4, RARG, KREMEN1, NOPCHAP1, JAK2, CDKN2AIP, NDE1, IRAK3, SNX11, SEC11C, C9orf50, ENOX1,
GMEB1, PA2G4, KDM5B, TBXT, GRM4, TGFA, GJC1, RBPMS, FGGY, CRABP2, VWC2, SBF1, POLR1F, APLP1, NUDCD3, MAPK15, GTPBP3, ETS2, SCYL3, PLCB3, ZFP82, LZIC, UQCC1, RAB2B, BMPR1B,
METTL18, DPH7, HSD3B1, KAZN, JOSD2, SULF1, PLXNA4, SHARPIN, CIT, ARHGAP15, CELF2, SHROOM3, SLC25A36, EIF4G1, TCF3, ERBB2, SMARCB1, GALK1, HES1, SPNS1, VPS28, MYCBPAP, RLIM, TOP2A, CTIF,
PAXIP1, HIC2, IL13, IKBKE, SELENOT, CES1, HSD3B7, APOD, PIAS4, MTCL1, STIMATE-MUSTN1, CFH, PDYN, CDH1, ARMC9, FHIP1B, CDIN1, UBXN10, PIK3IP1, VAV2, ACOT9, H3-3B, FZD10, HS2ST1, NUDT22,
ELAPOR1, PLCL2, VRK1, PRKCD, RPE, HOXB6, GATAD2B, GJA1, FGD1, OGT, MACROD1, PSME2, SEC24A, CYP2C8, NPHP3, AGO1, RSPO3, ZNF638, PRKCB, SMOC2, COMT, ERN1, LRTM2, MID1, ARID5B,
PGR, CAVIN2, TOR1B, SEZ6, IGFBP3, FRS3, ANKRD13A, CDC6, MSH5, MYB, ADSS2, LATS2, MCL1, AKAP12, SLC22A12, RHPN2, BACE1, LMNB1, EEF2, PACRG, TOP1MT, MYG1, HAPLN2, PPHLN1, CELA3B,
CERS6, RPIA, ANKRD6, ZBTB43, TAF3, C6orf120, MTMR2, ELFN1, ZNF839, TAL2, FXR2, BLOC1S1, RANBP1, HHEX, MYF6, PRODH2, ANO6, SPTBN1, ARVCF, BCL9, HSPB8, RIF1, HGH1, PYY, MAP4K4,
EPC1, FBXO25, KCNK4, MED18, HINT1, ITGA7, DOK5, PPM1A, HLA-A, MEIG1, SEMA4B, CHL1, FOXN2, ACAD11, KIAA1217, GIP, ANKS1A, ARMH3, SKIL, HOXB9, HS6ST1, TMEM26, CALCOCO2, TSPAN11, HK2,
AHR, NFIX, HDAC5, POLR2M, CSTF2T, CSMD1, WDR27, NPHS1, GIT2, ZNF428, CAPN10, VEGFB, EPB41L5, TMEM17, ZFYVE21, KLF13, ITGB7, BTBD9, ADD1, SST, CHD1, TENM2, VPS36, ABCA7, DENND5B,
HAPSTR1, DLL1, SCN3B, UHRF2, EIF4EBP2, ZFP14, DIDO1, NUCLEOLIN, HSPG2, ADPRM, OXR1, RIOK1, KAT7, IRX2, MON1B, CTSF, PYCR3, FLT1, CPT1A, SLC26A5, DRC4, SYT11, EEF1D, DAZAP2, CRTC2,
LY6G6D, ARL4C, SLC35F5, OSBPL9, SPAG9, VWA7, DBNDD1, FGF17, MAST2, ONECUT1, TMEM176B, LAMC2, WDR5, RHOU, TMEM131L, PIRT, PTPRJ, NFKB1, NDUFB3, LAT, PIK3C3, HSP90AA1, NFATC2IP, VTI1A, DPM2,
LRRCC1, SLC22A23, NCAM2, NKX6-1, ATP8A2, HYAL3, NMNAT2, ESYT1, THSD1, SPIB, SMAD7, PAM, SDF2, ENC1, CDYL, FBLIM1, SPMIP3, ASPDH, POLR2E, KLHL27, GID8, DNAH8, TCL1A, ADGRB1, FKBP2,
REX1BD, NCOA1, CLHC1, FGFR1, MYF5, TMEM51, SPRY4, NEK3, BNIP3, CXCR3, FAAP24, NEGR1, ECHDC2, SOX15, ATP2B2, BAK1, CRLF1, CLNK, RTP2, MSTO1, SDK1, NES, ZMIZ1, CHIC2, SLC1A7,
HCST, STOML1, DGCR8, ARHGEF18, MTERF3, PTGES, LHX5, KIR3DL2, CNTFR, ZYG11A, RABIF, SYTL3, RNF114, MITF, SLC16A9, DIS3L, KLC1, FBXO15, PSMD7, ABCA4, TTC14, NMUR1, FBXO36, ASRGL1, SERTAD2,
ABCG8, LEFTY1, CD96, DYNLT2, HEATR5A, LARS1, ABCD4, TSACC, EGLN3, GNAQ, RPL14, LOXL1, PRKG1, PHF12, EMC9, DPPA5, MUSTN1, SLC37A3, CNOT10, PSORS1C2, BRI3, DHCR7, CACNA1D, BST1, ZFP64,
CLSTN1, PRCC, PI4KA, TBC1D8, CCDC77, SPEN, UBE2H, IL1RAP, HDGF, ESRRB, MVK, RPTOR, DCAF11, CCT8L2, XRCC1, BCAN, TDH, ELOVL6, NODAL, ATP1B2, FGD2, RPN2, ING2, E2F5, TIPARP,
JAG1, KIFC2, MAP4K3, ELL, KIAA0513, MVB12A, ENAH, GNAS, CSNK2B, CADM1, PYCR2, CLIC1, STRBP, AFG3L1P, VCAN, ZNF219, SEC14L1, MSANTD3, DPM1, ADCK1, TIMM29, EPB41L4B, MBD1, ECE2, TCEA3,
FITM1, AUH, LAMTOR2, WDFY3, ACP1, LRIG3, GARIN5A, GNB1L, SFXN5, GSX2, RPS19BP1, SCARB1, EPHA4, CPXM2, TFEB, ZC3H11A, RNF31, SERP1, FBRSL1, DAPK3, TMT1B, SORCS1, PRXL2A, RBP7, LRRN2,
EEF1AKMT1, MMP11, BLCAP, TMEM131, KIF21A, PSRC1, PALD1, CELSR2, GADD45G, GDF5, GPT, PCDHGC3, ZNF623, STX1B, PAPPA, RBMX, FGF3, GRIN2C, CD63, UBE4B, PPP1R16A, DIAPH1, MS4A10, FKBP4, DHRS7,
TSLIG3A, INSC, SETD1A, ASB14, ZFPM2, PIK3R1, LPP, PDE4D, SLC61A1, DNMT3A, RPE65, MTTP, ALOX5AP, FGF4, ASB18, KCTD2, TCP11, IGF2BP1, BMPER, SDSL, ASIC2, DSCAM, UBXN8, FOXC1, GBF1,
CHRDL2, CAPZB, TMBIM4, ETV5, MSRB2, TMEM185B, SARS1, LARP7, SULF2, TNFSF13, PTCH1, RGS17, MYCN, CLOCK, TARS2, SNAI1, URM1, IL17D, NKAIN1, CIB1, KIF3B, AFG3L2, SLC35B4, PAK1, LHX2,
GATA3, LSM2, SLC7A3, JARID2, GMFG, VEZF1, PARD3, CXXC1, PLEKHM3, RHBDD2, CYC1, QKI, MPDU1, MYOF, APPL1, GBP1, ADCY5, HVCN1, ABHD17B, IFRD2, SHH, TNK2, RFX4, ZNF462, SAMD7,
LIF, ZMAT4, UNC5C, DYNC1H1, PNPT1, ACKR4, CKAP2, H2AZ1, MAPK4, PPP2CB, MAP4K1, LPAR6, SOCS2, PJA1, MRPL42, KPNA4, SLX4IP, ADAMTS2, PSMC2, RUFY1, CNOT2, RHBG, NRXN2, ZNF202, DKK1,
ASXL1, TKT, RANBP17, NCAM1, FGF5, ST6GALNAC3, PSME4, RBMS3, PPP2R5C, TOX, SAP30BP, HOXB5, SLC19A3, TFRC, SGK1, MAD1L1, ZC3HAV1, MARK3, SLAIN2, GBP2, DMTN, RALB, NAA40, SIX4, MRPL39,
TRIM72, GPX4, CCDC166, ST7, ANKMY1, MYO3B, TMCO1, IPMK, ZFTRAF1, CCDC198, RYBP, ATP6V1B2, OSM, SLC38A3, AGAP1, SLC27A1, PIPOX, GABRB2, NGRN, TRIM7, NEK4, ADAM19, GRAP2, INSL6, TP53BP1,
CCNH, PDK4, PLA1A, SYK, EXOSC4, MAP3K5, FBXO9, PPP6R2, SPATS2, FAT1, UBE2G2, SOX11, STX4, GLO1, SEMA5B, SUMF1, DOCK6, KAT2B, PLXNA2, CRIPTO, MORC1, LRFN5, OTX2, GPA33, PML,
SLC2A3, DNMT3L, PPP1CC, KCNK12, FUS, HOXB4, UNC5CL, ACP6, DYNLT1, SIRT1, EMC10, CTNNBIP1, NOA1, CDC27, CCS, EPN3, CSGALNACT1, EGFL6, AIF1, RB1, PPARGC1A, OAS3, LRBA, DNAJC4, TSR2,
LRIG1, THPO, PATZ1, ZNF566, RTF2, EBI3, GPIHBP1, TMEM176A, CAMK1D, PPFIA2, ZMYND8, NTM, ANGEL1, NFE2L1, EYA1, SAMTOR, YJU2, HACD2, UTP6, BAG5, RBM14, TAT, L3MBTL4, HPD, LRPPRC,
IFT52, ZBTB24, PUM1, TMEM132C, ZDHHC6, HNRNPR, REST, ZFP36L1, TEX11, ATP6V1C1, SLC27A4, SMPD2, ADRB3, ZFP41, CNPY1, GRHPR, WWP2, BMP7, ZFYVE27, PPIA, SLC23A2, CHRD, H2AZ2, WDR11, IGFBP7,
GCM1, TRIP12, DCP1A, RCOR2, HERC4, GPAA1, NRDC, STARD13, SLC17A9, EXOC7, SPOCK2, SPAG6, TMEM38B, PRKCA, EPHB1, SYT13, BRMS1L, TEFM, CASTOR1, SOX2, FYB1, RAD50, MRPL58, JPH2, CD68,
TAF12, INHBB, FAM131A, PLA2G2C, SAP18, CENPV, RACK1, GRIN2A, PCSK6, LSAMP, DLGAP4, CARM1, DNAJC13, PCK2, ATF6, SGSM1, METTL27, NANOG, CCDC57, PRKCI, SUSD6, MMP16, LCORL, SHISAL1, GRB7,
BMI1, PSME1, FTL, GPR107, GLIS3, SIX1, ALPL, PHACTR4, MAP7, CHST3, ZNF707, POLR2A, YIPF2, COL18A1, DYSF, NMUR2, ADAM12, OR5A1, PDLIM5, DUSP12, ASB4, RUNX1T1, CRTAC1, CDA, TNPO3,
MPPED2, SLC9A9, BUB1, TEX15, CHMP3, KANK2, PDCL2, APOM, ADGRE5, IKZF3, DAB1, RAB29, AVPI1, ATOH8, LDLR, FAM219A, NRXN1, UNK, PHC1, FOXD1, EIF4EBP1, ADNP, RBM17, POU6F2, IGFBPL1,
DLGAP1, TGFBR3, GABBR1, UGT2A3, EIF4E2, UBE2L3, EOMES, DCBLD1, CLDN4, MYO10, TNR, SIPA1L1, DTNB, LDLRAP1, MNAT1, DERL3, NUP205, COMMD3, CEP89, MRPL24, PIK3CD, TMEM126B, CDT1, M1AP, PDGFC,
SPRY2, CDX2, MIF, CRADD, TLE1, FOXN3, QTMAN, SRP54, AFF1, UBQLN4, CACHD1, OCM, FRMD4B, STK17B, PRRC2A, RBKS, CISD1, AGPS, SEC61G, RPL36, ADAMTSL4, STAG1, EPHB4, CARD14

Gene list: ChIP_POU5F1_16518401
Study: PMID:16518401
